FOXA2 human tf ARCHS4 coexpression
Homo sapiens, Enrichr library ARCHS4 TFs Coexp

Set type: genes whose expression correlates most with the named gene across public RNA-seq samples
Resource: http://amp.pharm.mssm.edu/archs4

Genes (299):
USP27X RP11-123M21.2 TRAPPC13P1 ZBTB20 LMX1A EN1 ERO1B YJU2 DIPK2A CDH22 C17orf75 TMCC3 AL354828.2 HSP90AA1 RP4-775C13.1 SLC36A4 RTN4 ALG9 BEX5 PLA2G2C SCG2 WNT4 HES1 AP005901.1 B3GALT1
CPE MSX1 MTCO3P12 MYT1 SYT4 FOXI3 HMGN2P4 PRELID3A ARK2C TCEAL7 ICA1L AC136616.1 RP11-206L10.8 BEX3 RP11-164H5.1 TCEAL9 FAT3 DNAJB1 PDE4C CNNM1 SCGN DAQB-143M3.10 STEEP1 XXBAC-BCX105D18.9 RP11-298C3.2
CCDC24 TMEM14A CTNNA2 ZNF503 TTC6 SDCBPP2 POU3F2 TMEM236 FAR2P2 CADPS RBP1 AC008686.1 PTMA FMC1 HTR3E CXXC4 CLCN2 HCAR1 TTR PAK3 TMSB15B FAM221A GCG DNAJC12 SPACA6
RP11-208P4.1 STMN2 GIPR THRAP3P1 RP11-153I24.5 RPH3AL ZC2HC1A RNFT2 CELF4 AC073052.1 RCAN3 ERLN SUMO2 NR4A2 RP11-390M11.1 PBX1 SPATS2L INS RP11-382D8.5 PTPRN2 NDUFV3 RP11-10G12.2 POU3F1 SSR4 ZNF765
OPHN1 SVOP SYT13 HAMP AC016712.1 RPL32P3 KCNK3 NF1P9 ZNF445 AC067945.3 INSC NR2F1 UPF3AP1 SNURF ZNF90P3 NKX6-1 SLC3A1 NTN1 NHLH2 CNPY1 TOX3 PDCL MEX3D PSPN RP11-574K11.31
TSNARE1 FAM161A PRRG4 BEX1 CHGB TREH ACYP1 TMSB10 MAP3K9 RPL21 BCAS4 OR13I1P PSMD10P1 RP11-411B6.6 ZNF844 ATP5F1E ZNF20 RP11-619A10.1 DISP2 SOBP FAM110D IFT56 SNRPB2 OTUD6A ARMC10
ETFB IARS2P1 RP11-989E6.13 ZNF726 HSPD1P6 NCALD RP11-680E19.1 FAM229B CTC-360G5.8 H4C3 PPT2-EGFL8 AC111200.2 RP11-1348G14.1 CHRNA7 TMSB15A SRP54-AS1 ZNHIT3 ZNF511-PRAP1 UBE2D3P1 STMN1 POU3F4 SPECC1L-ADORA2A A1CF ZNF536 SCG3
ELAVL2 ARMC8P1 RP11-53I6.1 SPACA9 CMC2 SH2D3A TRIM36 LRRC49 AP000304.12 IFT22 SEM1 H3-3A MSANTD3-TMEFF1 DMRTA2 CTC-487M23.8 RPL9 NPAS2 TMEM145 FZD3 IL18BP RP13-395E19.4 KLF2P2 SSTR2 KIF6 NBEAL1
SHH SOX2 DNAJC22 SDHAF4 COA3 RP11-39E3.4 SLC25A53 SDK2 MPHOSPH6 UBL5 ZNF490 SVIP RPL37 SULT1C2 RAB9A NKX2-2 RP11-503N18.5 RDH13 AC005822.1 PIGCP1 FAR2P3 C9orf153 ELAVL4 TMEM105 ZNF225
CINP ATP6V1G1 UBE2QL1 RAB3C ZNF470 KCTD9P2 AC009362.2 WDR83OS ATF4P3 PCSK2 SLC30A8 PIH1D2 EN2 SMAD9 U2AF1 DYDC1 SRP14 SLC51A PTPRO RP1-283E3.4 TH EPM2AIP1 MPHOSPH8 FOXP2 MRLN
RP11-235E17.2 TIMM23B ARX RP11-341N2.5 SPC25 RP11-34P1.1 SOX4 EMC3-AS1 MTATP8P2 MT-ATP8 TAPT1 MRPS21P1 DDC ZNF283 RP11-231P20.6 PCDH17 PCDHA4 AC083873.4 ARL4A FOXB1 RP11-252O18.3 PTP4A2P1 SHISA6 TBC1D24 DPYSL2
GRIK2 FAM167A SPON1 BTBD7P1 PAQR9 CENPL EBF3 RFX4 C1QTNF9B COX7A2 CFC1B ZNF793 XXBAC-BCX105G6.12 AC008522.1 MARCKSL1 SCG5 GAP43 EPHB2 COX6C DBR1 CSRNP3 RPL41 F10 CCNI
